Organism: Homo sapiens
Source: Enrichr library Rare Diseases GeneRIF ARCHS4 Predictions
Set type: genes associated with a disease
Resource: https://www.ncbi.nlm.nih.gov/gene/about-generif

Genes (200):
ABCA12, ACP2, ACP5, ACSL1, ADGRE2, ALOX12B, ALOXE3, AMPD3, AP5B1, APOBR, AQP9, ARAP1, ASPRV1, BCL3, C1QA, C1QC, C3AR1, C5AR1, CAPG, CASP14, CCL2, CCR1, CCR5, CD14, CD163,
CD4, CD68, CDSN, CEBPB, CERS3, CLCA2, CLEC4E, CLEC5A, CMKLR1, CREG1, CSF1R, CTC-518B2.8, CTSB, CTSD, CTSL, CTSZ, CXCL16, CXCL3, CYBB, CYTH4, DEFB4A, DMKN, DSC1, DSC2, DSC3,
DSG3, EFHD2, EHD1, EMILIN2, FCER1G, FCGRT, FTH1, FTL, GBA1, GJB2, GJB3, GJB5, GJB6, GM2A, GPR84, GRN, HCK, HK3, ICAM1, IER3, IFFO2, IFI30, IFNGR2, IL1R2, IL36RN,
IRAK2, ITGAM, ITGAX, IVL, KPRP, KRT1, KRT14, KRT16, KRT6A, KRT6B, KRT6C, KRTDAP, LACTB, LAMP1, LAPTM5, LCE1A, LCE1B, LCE1C, LCE1F, LCE2A, LCE2B, LCE2C, LCE2D, LCE3D, LCE3E,
LCE6A, LGALS7, LGALS7B, LGALS9, LILRA6, LILRB1, LILRB2, LILRB3, LILRB4, LITAF, LORICRIN, LRP10, LY6G6C, LYN, LYPD3, MAN2B1, MAPK13, METRNL, MGAT1, MMP19, MOB3C, MSC, NCCRP1, NCF2, NINJ1,
NIPAL4, NOD2, NPC2, NPL, OSCAR, PERP, PFKFB3, PGLYRP3, PGLYRP4, PI3, PIK3R5, PILRA, PLA2G2F, PLAUR, PLBD1, PLEKHO2, PNLIPRP3, PPARD, PRKCD, PTAFR, RAB7B, RELB, RHOG, RNF19B, RP1-20N18.10,
S100A11, S100A7, S100A7A, SBNO2, SBSN, SDR9C7, SECTM1, SERPINB12, SERPINB4, SERPINB7, SERPINB8, SFN, SIGLEC1, SIGLEC9, SIRPA, SLAMF8, SLC10A6, SLC11A1, SLC15A3, SLC2A6, SLC43A2, SPHK1, SPI1, SPRR1A, SPRR1B,
SPRR2B, SPRR2D, SPRR2E, SPRR2G, SQOR, SRC, STX11, TCIRG1, TGM1, THEMIS2, TICAM1, TMBIM1, TMEM127, TNFAIP2, TNFRSF1B, TNIP1, TOM1, TRIM29, TSPO, TYMP, TYROBP, UNC93B1, VASP, WFDC5, ZC3H12A

Gene set: Granulomatous rosacea
